MP:0003064 decreased coping response
Mus musculus, Enrichr library MGI Mammalian Phenotype 2017

Set type: genes associated with a phenotype

Genes (12):
Csf1r, Slitrk1, Slc18a2, Vegfb, Jup, Fam161a, Tnf, Tph2, B3galt2, Hnf4g, Tsc2, Parp8
